Gene list: angioblast cell migration
Species: Danio rerio
Database: FishEnrichr library Phenotype GeneRIF Predicted zscore
Set type: genes predicted for the term from their co-expression with genes already linked to it

Genes (78):
crip2, heg1, tie1, tmem88a, mcamb, fzd2, cav1, flt1, ehd1b, sox18, rpl5a, ednraa, esama, dll4, rpl36, col4a5, foxc1b, hes1, smad1, gas6, notch1b, gbx2, ewsr1a, cdh5, cdh2,
egfl7, hoxd4a, meis1b, hoxc9a, meis3, tnnt3a, neurog1, cxcl12b, dlc, sele, zeb1b, amotl2a, kdrl, dtnba, jam3b, vgll4b, nrarpa, aqp8a.1, znf503, chrnd, klf6a, ackr3b, frem1b, stab2, foxc1a,
rpl22l1, ephb4b, sox7, mdka, cav3, slit3, rpl22, hspa12b, flt4, tek, cldn5a, urp1, kdr, etsrp, s1pr1, dusp6, cnn2, efnb2b, naca, acvrl1, plod1a, hey2, msna, lfng, lyve1b,
col18a1a, aqp1a.1, yap1
